Gene set: Decreased Circulating Triglyceride Level (MP:0002644)
Species: Mus musculus
Database: Enrichr library KOMP2 Mouse Phenotypes 2022
Set type: genes associated with a phenotype
Resource: https://www.mousephenotype.org/

Genes (91):
Abcb11, Abcd3, Acbd3, Acbd5, Acsl5, Akt2, Angptl3, Angptl4, Arhgef4, Arr3, Bbs5, Btbd16, C1qtnf1, C2cd4b, Cap2, Cc2d1b, Cdkn1b, Cenpo, Cisd2, Col11a2, Crispld2, Csnk2a2, Ctsa, Cybc1, Cyp27a1,
Cyp4b1, Dbnl, Dennd5b, Diaph3, Dlec1, Dll1, Drg2, Dym, Elk4, Ephx1, Fam117b, Fam234b, Fbxo10, Fbxo11, Gc, Gna11, Gpr146, Grhl3, Grin2d, Grin3b, Hbp1, Hells, Hmx3, Mfsd1, Mmp11,
Myo6, Mysm1, Ndufs1, Nfkbid, Ngfr, Osbpl11, Pax7, Pck2, Pde2a, Pde6b, Phex, Pik3c3, Pitx3, Pknox1, Plcg2, Ppp5c, Psph, Rnase10, Rnf10, Rnf7, Sack1g, Cd36, Setd1b, Sh3tc1, Ska2,
Slain2, Slc29a3, Slc38a10, Snx12, Taco1, Tbc1d22a, Tial1, Tnip1, Tnks, Ttc39b, Txndc5, Ubash3a, Ucp1, Wac, Xbp1, Ywhab
